Cell type: CD4+ tumor antigen-specific T (Tas) cell, Peripheral blood, Non-small Cell Lung Cancer
Species: Homo sapiens
Database: CellMarker 2.0
Papers: Defined tumor antigen-specific T cells potentiate personalized TCR-T cell therapy and prediction of immunotherapy response. Cell research 2022 (PMID 35165422)
Tissue: Peripheral blood
Condition: Non-small Cell Lung Cancer

Marker genes (2):
- CD200 (CD200 molecule): experiment (PMID 35165422)
- CXCL13 (C-X-C motif chemokine ligand 13): experiment (PMID 35165422)
